# Hidradenoma Papilliferum

Organism: Homo sapiens
Source: DisGeNET, all sources
Class: Neoplastic Process

Score below 0.1, mostly text-mined (10):
- PIK3CA (phosphatidylinositol-4,5-bisphosphate 3-kinase catalytic subunit alpha)
- AKT1 (AKT serine/threonine kinase 1)
- PIK3CB (phosphatidylinositol-4,5-bisphosphate 3-kinase catalytic subunit beta)
- PIK3CD (phosphatidylinositol-4,5-bisphosphate 3-kinase catalytic subunit delta)
- PIK3CG (phosphatidylinositol-4,5-bisphosphate 3-kinase catalytic subunit gamma)
- BRAF (B-Raf proto-oncogene, serine/threonine kinase)
- CTNNB1 (catenin beta 1)
- KIT (KIT proto-oncogene, receptor tyrosine kinase)
- SOX10 (SRY-box transcription factor 10)
- TP53 (tumor protein p53)

UMLS: C0334348
